# Highly expressed in Smooth muscle cell esophagus

Organism: Rattus norvegicus
Source: miEAA, Cellular miRNAome Highly expressed mature

microRNAs (11):
- rno-miR-143-3p
- rno-let-7f-5p
- rno-miR-127-3p
- rno-let-7c-5p
- rno-miR-22-3p
- rno-miR-30a-5p
- rno-miR-222-3p
- rno-miR-92a-3p
- rno-miR-100-5p
- rno-miR-21-5p
- rno-miR-99b-5p
